Organism: Drosophila melanogaster
Source: Gene Ontology annotations
Aspect: biological process
Evidence codes: HMP high-throughput mutant phenotype; IEA electronic annotation; IGI genetic interaction; IMP mutant phenotype; NAS non-traceable author statement; TAS traceable author statement

Genes annotated directly (74):
- Prp8 (pre-mRNA processing factor 8): involved in, HMP PMID:26092715
- neur (neuralized): involved in, HMP PMID:26092715
- Timp (Tissue inhibitor of metalloproteases): involved in, IMP PMID:24859129
- Pcl (Polycomblike): involved in, HMP PMID:26092715
- ems (empty spiracles): involved in, IMP PMID:10640700
- Pc (Polycomb): involved in, HMP PMID:26092715
- Psc (Posterior sex combs): involved in, HMP PMID:26092715
- tin (tinman): involved in, HMP PMID:26092715
- Sce (Sex combs extra): involved in, HMP PMID:26092715
- Surf6 (Surfeit 6): involved in, HMP PMID:26092715
- moody (moody): involved in, IMP PMID:16213218
- oc (ocelliless): involved in, IMP PMID:9521908
- grh (grainy head): involved in, NAS PMID:12593977; HMP PMID:26092715
- cas (castor): involved in, NAS PMID:12593977; HMP PMID:26092715
- eya (eyes absent): involved in, IGI with Abl PMID:19217428; HMP PMID:26092715
- nolo (no long nerve cord): involved in, IMP PMID:24859129
- kuz (kuzbanian): involved in, IMP PMID:24859129; HMP PMID:26092715
- ac (achaete): involved in, NAS PMID:12593977
- Scm (Sex comb on midleg): involved in, HMP PMID:26092715
- mute (muscle wasted): involved in, HMP PMID:26092715
- Mmp2 (Matrix metalloproteinase 2): involved in, IMP PMID:24859129
- CycE (Cyclin E): involved in, HMP PMID:26092715
- ap (apterous): involved in, HMP PMID:26092715
- brm (brahma): involved in, HMP PMID:26092715
- Cap-D2 (CAP-D2 condensin subunit): involved in, HMP PMID:26092715
- 18w (18 wheeler): involved in, HMP PMID:26092715
- robo2 (roundabout 2): involved in, IMP PMID:11163264; IMP PMID:11163265
- wit (wishful thinking): involved in, HMP PMID:26092715
- Galphao (G protein alpha subunit o): involved in, IMP PMID:16213218; IEA
- Brr2 (Brr2 U5 snRNP complex subunit): involved in, HMP PMID:26092715
- mira (miranda): involved in, HMP PMID:26092715
- E2f1 (E2F transcription factor 1): involved in, HMP PMID:26092715
- mop (myopic): involved in, HMP PMID:26092715
- gsb (gooseberry): involved in, TAS PMID:12593977
- sti (sticky): involved in, HMP PMID:26092715
- htl (heartless): involved in, IMP PMID:15708571
- Pvr (PDGF- and VEGF-receptor related): involved in, IMP PMID:12810602; IMP PMID:15708571
- Dscam1 (Down syndrome cell adhesion molecule 1): involved in, IGI with Abl PMID:19211897
- l(1)sc (lethal of scute): involved in, TAS PMID:12593977
- Rac1 (Rac1): involved in, IMP PMID:15708571
- gbb (glass bottom boat): involved in, HMP PMID:26092715
- if (inflated): involved in, IMP PMID:24859129
- Rcc1 (Regulator of chromosome condensation 1): involved in, HMP PMID:26092715
- dap (dacapo): involved in, HMP PMID:26092715
- svp (seven up): involved in, TAS PMID:12593977; HMP PMID:26092715
- Galphai (G protein alpha subunit i): involved in, IMP PMID:16213218; IEA
- brat (brain tumor): involved in, HMP PMID:26092715
- loco (locomotion defects): involved in, IMP PMID:16213218
- Mmp1 (Matrix metalloproteinase 1): involved in, IMP PMID:24859129
- Notum (notum): involved in, HMP PMID:26092715
- Antp (Antennapedia): involved in, HMP PMID:26092715
- sim (single-minded): involved in, IMP PMID:15708571
- mys (myospheroid): involved in, IMP PMID:24859129
- seq (sequoia): involved in, HMP PMID:26092715
- Nup358 (Nucleoporin 358kD): involved in, HMP PMID:26092715
- lbe (ladybird early): involved in, HMP PMID:26092715
- glu (gluon): involved in, HMP PMID:26092715
- RNaseZ (Ribonuclease Z): involved in, HMP PMID:26092715
- ago (archipelago): involved in, HMP PMID:26092715
- kn (knot): involved in, HMP PMID:26092715
- Dr (Drop): involved in, NAS PMID:12027434; TAS PMID:12593977
- wor (worniu): involved in, HMP PMID:26092715
- pea (peanuts): involved in, HMP PMID:26092715
- Mad (Mothers against dpp): involved in, HMP PMID:26092715
- dimm (dimmed): involved in, HMP PMID:26092715
- Ctr9 (Ctr9): involved in, HMP PMID:26092715
- robo3 (roundabout 3): involved in, IMP PMID:11163265
- CycT (Cyclin T): involved in, HMP PMID:26092715
- sc (scute): involved in, NAS PMID:12593977
- ind (intermediate neuroblasts defective): involved in, NAS PMID:12027434; TAS PMID:12593977; HMP PMID:26092715
- Abl (Abl tyrosine kinase): involved in, IGI with Dscam1 PMID:19211897; IMP PMID:19217428
- run (runt): involved in, TAS PMID:12593977
- Pka-R1 (Protein kinase, cAMP-dependent, regulatory subunit type 1): involved in, HMP PMID:26092715
- hb (hunchback): involved in, NAS PMID:12593977

GO term: ventral cord development
The process whose specific outcome is the progression of the ventral cord over time, from its formation to the mature structure. The ventral cord is one of the distinguishing traits of the central nervous system of all arthropods (such as insects, crustaceans and arachnids) as well as many other invertebrates, such as the annelid worms.
Identifier: GO:0007419
Parent terms: is a animal organ development; part of central nervous system development
